# weibel-palade body

Organism: Homo sapiens
Source: Harmonizome dataset GO Cellular Component Annotations 2015
Set type: cellular component

A large, elongated, rod-shaped secretory granule characteristic of vascular endothelial cells that contain a number of structurally and functionally distinct proteins, of which the best characterized are von Willebrand factor (VWF) and P-selectin. Weibel-Palade bodies are formed from the trans-Golgi network in a process that depends on VWF, which is densely packed in a highly organized manner, and on coat proteins that remain associated with the granules. Upon cell stimulation, regulated exocytosis releases the contained proteins to the cell surface, where they act in the recruitment of platelets and leukocytes and in inflammatory and vasoactive responses. (Gene Ontology, GO_0033093)

Genes (4):
- EDN1 (endothelin 1)
- ECE1 (endothelin converting enzyme 1)
- UNC13D (unc-13 homolog D)
- VWF (von Willebrand factor)

Link: http://amigo.geneontology.org/amigo/term/GO:0033093
